Factor: BCL6 (BCL6 transcription repressor)
Organism: Homo sapiens
Source: ChIP-Atlas target genes
Method: ChIP-seq peaks within 1 kb of the transcription start site, averaged over public experiments; at most 1,000 genes are listed

Genes ranked by mean peak score (1000):
SOCS2, NAA35, MAPKAPK3, CISH, HELB, FASTKD1, ZNF3, SUB1, SMIM10L1, PRH1-TAS2R14, ICE2, UBB, PGM2L1, ARMC5, CYB5B, LONP2, ABCC11, TARS1, HNRNPD, GPCPD1, UBQLN1, CMTR2, ZCCHC3, PARVB, ZSCAN31,
ZNF74, BCL6, SRBD1, VDAC3, LRRIQ3, FPGT-TNNI3K, FPGT, PSMA1, TMEM170A, HERC5, PPIG, ENO3, ARID3A, GJA3, OSM, PAN3, RDX, TOR1AIP1, WDR75, AEBP1, FRA10AC1, MITD1, ESRRA, UXS1, LPP,
PRICKLE1, ADAR, ATP8B2, AGPAT5, MPHOSPH8, DPH2, TFG, NEK7, UHRF2, MTRNR2L2, PRDM1, TBX6, AMN1, TNFRSF1B, EXOSC4, GARS1, CABIN1, TMX3, CCDC102B, TACC1, MTRNR2L8, TPT1, HSP90B1, CCND2, SLC30A4,
VRK1, PDIK1L, MAP1LC3B2, AFF3, BANK1, CLCC1, TMF1, GSK3A, GTF2I, HEXIM1, STAT1, SLMAP, NRROS, PARS2, RASSF6, WDR6, PLEKHA1, CLOCK, IPO11, EXOSC8, ST6GALNAC3, EIF2S3, N4BP2L2, UBXN8, CYB5R4,
PAFAH2, AP2B1, MARCHF5, CPEB3, RLIM, TXN, EID1, ACOT7, NRL, USP25, ETFRF1, DNAI7, ITPK1, ACIN1, SH2B3, C14orf119, TIMM22, GSDMD, HYLS1, ZCWPW2, AZI2, IQGAP2, JOSD2, WDR74, EGR3,
CWC25, RYK, MTF2, LIG3, EIF3E, PAIP1, RHEBL1, TSEN15, SFT2D3, NEIL2, GPER1, TMOD3, WDPCP, MDH1, NFKBIA, GTF2IRD2B, DUSP5, PCDHGB7, MBD1, SLC26A2, H4C3, BIRC3, TRMT1, YES1, TTF1,
S1PR4, FNDC3A, GLYCTK, TRIM44, TMEM254, PTGES3, CRNKL1, CFAP61, NACC1, SMIM14, OPN3, CHML, CLNS1A, DDX23, PIGF, CRIPT, KBTBD6, HARBI1, ATG13, DBNDD1, GGNBP2, PPCDC, BRPF1, SETD1A, KCNK4,
GRHL3, PEX14, USP15, SF3A3, HDAC9, INSC, SEC14L1, TARS3, ZNF575, BCORL1, WDFY2, IFRD2, FBXL19, MS4A1, SLC25A51, NKIRAS2, RAB29, GTF2IRD2, UCKL1, FOXP1, EGR2, KMT5B, LY6G5C, ATP6V0B, LOC645177,
LINC02909, DNAJC7, CTTN, CNPY3, PFN1, C1RL, RAD51AP1, FERRY3, BANP, HMGB1, TTC32, MED17, STAT3, PRCC, BUB3, ST3GAL2, FH, RNF11, CCL3, SFSWAP, STIM2, USPL1, GPR63, TICRR, BOD1,
RPS26, ARID5A, NPAS4, SBNO2, MS4A7, FEM1A, KMT2D, C3orf86P, VPS9D1, CSGALNACT1, CD69, DCTD, MTMR6, LMNB2, TMEM131, ZNF443, NEDD9, CALCOCO1, USO1, SNRNP35, CHCHD6, SLC2A5, SMIM30, VPS25, B4GALT5,
SMARCE1, PIWIL2, CLTC, PIGU, PANK4, TCEA2, CCNI, NUF2, RNF6, SPATC1L, CGAS, NME1-NME2, NME1, LAMP3, TIGAR, NUDCD1, ACSS1, AFG2A, NUDT6, TFPT, PRPF31, SLC39A8, APOL6, NDUFC1, NAA15,
SLC7A6, MED18, FBXO8, CEP44, MAN2A2, GIMAP8, RASSF2, ALG8, CASP8, SPIN1, DOCK8, SCNM1, LYSMD1, WBP2, TMEM43, CHCHD4, YARS1, IDI1, SLC16A3, CBLL1, DERL1, KCNH8, LAMP1, PSMC4, MRPS31,
PHIP, TMEM37, RESF1, MRPL44, NOX3, GLYATL1, USP16, GCNT1, UBE2V1, HOXA13, AFG3L2, IFRD1, NIPA2, RETREG1, FOXJ3, NPRL2, CYB561D2, ZSCAN9, MRPL24, MAG, SP110, TET3, CNPY2, VPS33B, SCAPER,
UTRN, RPIA, ZKSCAN5, GBA1, EGLN2, RBL1, VPS50, HEPACAM2, IFT172, HCK, IL4I1, SLC25A30, PYURF, PIGY, HERC3, COXFA4, IWS1, PORCN, ARSG, PTK2, RGPD1, KDM5A, CCDC77, PIP4K2B, RGPD2,
PRR19, PAFAH1B3, CCNL1, CMSS1, CTNNB1, PEX3, HACL1, BTD, ADAT2, SDAD1, RALBP1, PITPNB, SRPK2, ARMC8, SLC37A2, SP140, BTRC, CNOT6, PPP1R37, ARL1, OGT, CFL2, ELF1, MFSD8, ABHD18,
RNASET2, CHORDC1, TMEM266, NCF1, PEX2, TBL1X, H4C12, ZNF337, WASHC2C, ABLIM1, CD53, FCRL4, LAMTOR5, TRMT61B, CHD1, USP48, ZNF852, CALM1, GATM, WBP4, PEMT, MMACHC, CCDC163, ZNF354A, TRIM38,
AFG2B, AHCTF1, FAM227B, DTWD1, SOCS3, ZNF181, WASHC2A, SSBP1, TMTC3, CEP290, DCP1A, RFC2, DENND2A, AFF1, CHMP4B, SLC26A11, SGSH, FIS1, CD28, SMPD3, MAN2A1, OPA1, RFX1, BIRC5, VCPIP1,
C8orf44-SGK3, TIMM21, FBXO15, NKIRAS1, RBM47, INTS9, HMBOX1, LIMS1, COPS7B, USP3, MAF1, XKR7, TSSC4, PRRC2C, DCAF7, ZNF37A, PLCXD2, G2E3, SCFD2, AHCYL2, REXO2, REPIN1, NOTCH2NLC, KBTBD7, PLGRKT,
COX8A, HAX1, UNK, SMARCAL1, EXOC6, ELMO1, SORBS2, ZFYVE26, NUP54, CDV3, PPRC1, IRF2BP2, RASGRP2, TMEM115, SLC39A6, AHCY, WNK1, SEC62, GSPT1, TAL2, CRTC2, USE1, CORO2B, GPBP1L1, TTC33,
ST8SIA4, ZNF585A, TBCK, AIMP1, CCDC146, WDR81, GTF2H4, GCLM, RANGAP1, RPL15, EMC2, ETV6, EIF1AY, CD274, TSNAXIP1, RANBP10, DPP9, RTTN, LTA4H, SLC33A1, ITGA4, RBBP5, EIF1AD, BANF1, NOTCH2NLA,
SLC18B1, SAR1B, SLC27A1, RAD51D, ATAD2B, RPAIN, NUP88, MED23, C9orf85, ABHD17B, SEC22C, VMAC, NDUFA11, KDM1A, STAP1, H2AZ2, ZNF444, ZSCAN22, RUFY3, VGLL4, LINS1, ASB7, ING3, LRRK2, ZSCAN30,
SLC35B4, TBC1D7-LOC100130357, TBC1D7, FSD2, ZNHIT2, NOTCH1, INTS12, GSTCD, NKTR, SLC7A6OS, PRMT7, PSMD3, H4C8, RAB4B, TELO2, ALG10B, DSE, DCAF10, ARHGAP15, PSMC3, TSLIG1, NUDT4, CCDC90B, SLC38A2, RAB1B,
MRM1, RPS6KA2, TATDN3, NSL1, RPL37, RBM25, GNAI3, WDR89, HUS1, NEURL2, CTSA, HEBP2, H4C11, CEP57, LARS1, PLEKHG1, LSG1, NDUFAF5, ESF1, RASSF5, SYT5, DDX60, CHST7, GTF2B, DBP,
HERPUD1, MGAT5, RPS7, PRKRIP1, DSTYK, COMMD2, NOTCH2, MRPL16, TMEM68, TGS1, HIKESHI, CLPB, RABEP1, FTL, CYBC1, SMIM13, DENND2D, C19orf81, DENND4B, STX16, PRKCE, VIPAS39, AHSA1, C1orf159, HNRNPA1L2,
MPHOSPH6, FNTB, SNAPC3, PAAF1, MED15, COA4, TLR4, POLR2J3, H4C4, VCF2, SLC35E2A, SLC26A4, TIPARP, LRP10, FAM222A, TRIP4, NUCKS1, SDSL, CD55, POMP, STAU1, ZNF101, SCRIB, FCMR, PNRC1,
GTF3C3, PNRC2, MAPK1, STX18, TPGS1, TACO1, MANBAL, SLC24A1, INTS14, FAM43A, TMBIM1, TMBIM6, HEXB, FDFT1, TMEM242, FAM76B, TYMP, GNB4, HEXIM2, NOTCH2NLB, MPI, PAXBP1, C11orf91, CRLS1, MMP15,
FBXO48, APLF, LDLR, HACD1, WDR17, TMEM69, TMED10, MPND, CALM2, POLG2, IL23A, DRG2, BCL9, CTU1, ARHGEF7, TFEB, ARHGAP25, PTPN4, AKT1S1, ZC3H6, LAMTOR3, ARMH3, MEF2C, TBC1D17, NDUFA9,
AKAP3, SOD2, SKI, PHF13, HTR3A, LNPEP, TMEM186, RTEL1, PMM2, ZNF302, CD19, H2BC4, DMAP1, LSP1, JMJD1C, NUS1, RNF145, IPO4, HSPA13, ZNF32, STX7, WTAP, WNT2B, RMND1, DCPH1,
SLC38A9, PPP1R2, CCDC88A, DYNC2I1, H4C15, H4C14, CTDP1, PNKD, ZNF687, TBL1XR1, FGD4, ATXN2L, LIMD2, MYLK, SMPD4, CDC20, CYB561A3, SLC44A2, STK25, MAD2L1BP, AP2S1, SUGCT, MPLKIP, GET4, WDR36,
ZNF207, RB1, TOB2, UBA6, STX8, CFAP52, TGIF2-RAB5IF, TGIF2, NFE2L2, LONP1, CATSPERD, AP2M1, VIRMA, SEC22B, SLC45A4, DGAT1, ARHGAP24, HSDL2, DNTT, THRAP3, NBN, MCOLN1, CRY1, EIF4ENIF1, METTL17,
SERF2, S100PBP, TRAK2, STRADB, HEMGN, MRPS18C, HELQ, ATP5MF-PTCD1, ATP5MF, TIGD2, YAF2, ELOC, THYN1, ACAD8, TUT1, HSPH1, TERF1, ANXA2R, GTF2H2C, FUT7, RASAL2, KLHL36, AARS2, RBFOX2, COPS4,
TMEM87A, GANC, EFCAB13, HEXA, MBNL3, CFLAR, PPP1R13L, CD164, MRPL42, ELL3, CENPA, IQSEC3, ADAMTS6, RPP40, LEO1, HSPE1-MOB4, HSPE1, HSPD1, PDE12, SCAF1, SELENOH, RAD54L2, NUFIP2, CRK, CDKN2A,
ZSCAN5A, ZMPSTE24, SEC24A, OSCP1, PRKCSH, LY9, ODAD3, LDLRAD4, TBC1D19, RGS1, ZFYVE1, P2RY8, ZMYND11, CCL4L2, VTA1, NMBR, NHLRC2, DCLRE1A, DBF4B, RPS20, NT5C3A, CALR3, C19orf44, KANSL3, GTF2H2C_2,
HOXA3, U2SURP, QTRT2, CCDC191, FBXO5, SPIN4, CRADD, EMSY, NDUFS7, TCF12, TEFM, NR4A1, EIF2D, TGFBR3, SLC4A2, CDK5RAP1, OXR1, CEP128, ZSCAN23, MLKL, DNAJB2, ZNF354B, AP3S2, PHB1, NDFIP2,
ITPR1, DNPEP, SIRT6, ANKRD24, GTPBP2, ITGB3BP, EFCAB7, RNASEH2C, NR3C1, CHCHD3, KLHL9, H4C16, MCM3, CFAP20, SERPINI1, PDCD10, YIPF4, PIBF1, DIS3, AMBRA1, SEL1L, PHF12, CCL4, ZCCHC8, RABGAP1L,
PA2G4, MGMT, LCK, SOX6, C11orf58, AP5Z1, SLC16A6, C15orf62, RPGRIP1L, FTO, GLRA1, ZNF773, MBNL2, LCORL, PTCD3, POLR1A, BPGM, ARL17B, ARL17A, AVPI1, DCAF8, DALRD3, ZNF831, RAB5B, RABL2B,
USP1, SLC3A2, ADNP, CLN5, SLC25A19, BRWD1, TRAPPC3, TSLIG3B, PDE6D, DNM1L, CAPN10, CD38, MICOS13, HSD11B1L, TTC13, NDUFAB1, ACTR1A, TMSB4Y, CDK5, VPS35, MT2A, SIRT4, LOC283710, AAMP, PAN2,
UBQLN4, LAMTOR2, PCK2, TMEM41A, MTIF2, LSM5, GPRIN1, CD2AP, LGALS8, NCAPH, TRABD, DOCK10, DEF8, ZKSCAN2, ASB2, H2AC6, MGRN1, ZNF827, PPP1R12C, ESCO1, WASHC5, NSMCE2, PALM2AKAP2, ZNF331, TOP3B,
MOB4, RHBDD1, SNX17, EIF2B4, FAM120B, WNT5B, INVS, ERP44, GDF11, SUPT3H, SDCCAG8, CEP170, CYP20A1, C17orf75, MEMO1, SYN3, ITFG2, GALK2, MEF2D, GTF2H2, TLCD4, SLC44A1, ACSL3, RPL22L1, UBE2B,
CDKL3, POT1, MRPL21, IGHMBP2, ALG10, HTR5A, CCM2, DCLRE1B, AP4B1, DGKD, BRAF, UTP3, ZDHHC14, FGF9, ABCA5, HIGD2B, BBS4, CDK14, MAX, AP3B1, SZRD1, BRIX1, NR1H3, ACP2, MPPE1
